# mRNA 5'-triphosphate monophosphatase activity

Organism: Xenopus laevis
Source: Gene Ontology annotations
Aspect: molecular function
Evidence codes: IEA electronic annotation

A 5'-end triphospho-[mRNA] + H2O = a 5'-end diphospho-[mRNA] + H+ + phosphate.

Genes annotated directly (1):
- rngtt.S (RNA guanylyltransferase and 5'-phosphatase S homeolog): enables, IEA

Identifier: GO:0140818
Synonyms: mRNA 5'-phosphatase activity
Parent terms: is a polynucleotide 5'-phosphatase activity; is a pyrophosphatase activity; is a catalytic activity, acting on RNA
